Organism: Xenopus laevis
Source: Gene Ontology annotations
Aspect: molecular function
Evidence codes: IEA electronic annotation; ISS sequence or structural similarity

Genes annotated directly (2):
- cyb5r4.S (cytochrome b5 reductase 4 S homeolog): enables, IEA
- ndor1.L (NADPH dependent diflavin oxidoreductase 1 L homeolog): enables, ISS

Further genes annotated to more specific terms (6):
cyb5r2.S, cyb5r3.S, cyb5r2.L, cyb5r3.L, por.L, por.S

GO term: oxidoreductase activity, acting on NAD(P)H, heme protein as acceptor
Catalysis of an oxidation-reduction (redox) reaction in which NADH or NADPH acts as a hydrogen or electron donor and reduces a heme protein.
Identifier: GO:0016653
Synonyms: oxidoreductase activity, acting on NADH or NADPH, haem protein as acceptor
Parent terms: is a oxidoreductase activity, acting on NAD(P)H
Child terms with annotated genes: NADPH-hemoprotein reductase activity (2); cytochrome-b5 reductase activity, acting on NAD(P)H (5)
